Organism: Aspergillus nidulans FGSC A4
Source: Gene Ontology annotations
Aspect: molecular function
Evidence codes: IBA biological aspect of ancestor; IEA electronic annotation

Genes annotated directly (3):
- ANIA_01193 (putative succinyl-CoA synthetase subunit alpha): enables, IBA
- ANIA_02295 (succinate--CoA ligase (GDP-forming) subunit alpha): enables, IBA; IEA
- ANIA_07000 (succinate--CoA ligase (GDP-forming) subunit beta): enables, IBA; IEA | contributes to, IEA

GO term: succinate-CoA ligase (ADP-forming) activity
Catalysis of the reaction: ATP + succinate + CoA = ADP + succinyl-CoA + phosphate.
Identifier: GO:0004775
Parent terms: is a succinate-CoA ligase activity
